Transcription factor: HOXA9 (homeobox A9)
Species: Homo sapiens
Database: ChEA3 tissue library, skin
Content: genes co-expressed with the factor in samples of this tissue

Co-expressed genes (300):
BRD3OS, EID2, MARCHF3, AC125634.1, SERBP1P5, TFAP2A, RAD51L3-RFFL, HOXA7, NHLH2, CH17-232I21.1, HIGD1AP11, RP11-597K23.1, RP1-200G19.1, PPP1R3F, MTND4P12, NDFIP2, MITD1, FEZ2, ECHDC3, MTND2P28, IER5, CLDN16, ANKRD42, SLC35G2, HOXA3,
HOXA10, GRAMD2B, JMJD6, SMNDC1, HOXA2, TUSC1, TBX3, HNRNPA1P33, OTUD1, EBPL, YTHDF2, RAB40B, SRSF2, SPG21, PROM2, MBIP, SLC22A5, CRLS1, CH507-9B2.9, RP11-106D4.3, PRSS16, RAMAC, PPP1R14C, AC016549.1, RP11-569G9.7,
C11orf71, FABP5P2, CD9, SSTR1, FOXQ1, IFIT5, PEX11B, AC025335.1, ELL, POLR2M, RCCD1, XG, MKRN1, SNIP1, XK, RALA, EIF3KP1, ZBTB18, TUFT1, C1orf210, TFAP2C, SIAH1, USP32P2, BLCAP, CDC37L1,
GABARAPL2, RAB6A, CLDN8, UBE2HP1, HNRNPA0, OARD1, ZNF273, PABPC4L, GLTP, LRRC75A, IQANK1, NPY1R, TMPRSS11GP, MT-ND2, RPS4XP22, RPL36A, TRA2A, H3-3B, BTC, NPTN, ZNF217, MIR1199, CTD-2287O16.1, CDKN1B, PPP4R3A,
RPL41P2, RP11-35D5.4, RP11-791G16.5, TRIT1, RAB14, KLF11, NSMCE3, PHYHIPL, TNFRSF13C, ARHGEF35, MEAF6, GIPC2, FAM204A, SLC49A4, DYNLT2, ID4, OR10A6, GAL3ST4, BCL2L10, IRF2BPL, SMIM14, MRFAP1L1, KLHL26, ATP8B5P, USP6,
ZNF747, STK24, YTHDC1, SPAG16, RPL38, R3HDM2, BLOC1S2, CSTA, RHNO1, BTBD16, PDCD4, FDX1, ZNF706, CTNNBIP1, RABL2A, CPEB3, SRRM1, JUND, SHLD2P1, CNTD1, LPAR5, NHLRC3, PCMTD1, UQCC6, LRRC1,
RPL23, CCL15-CCL14, KIF13A, MTMR11, RAB1A, YTHDF1, CCNI2, REEP1, PSMD5, SOCS5, MYLK4, RBBP8P1, SLC31A2, CCDC152, RAB3D, ZNF548, KCTD18, GADD45A, TTC32, TOB2, DLG5, SLC22A3, KLRF2, LENG9, GGCX,
CA13, AC110602.1, FKBP1A, KRT222, RP11-644F5.10, CNOT6, ANO1, WEE1, LRIT2, KLF5, TMPPE, LDHAL6EP, UBE2E2, HOXA13, ANKRD62P1, NAP1L2, NDUFA5, PLEKHF2, NACA4P, ACADL, UNC5CL, RABL2B, RERGL, PPP6C, RP11-392O18.2,
NMU, NKAPD1, OR7E28P, MTND6P18, RNF149, CMIP, MANSC1, RPL27, NIPAL2, PANK1, PERP, AC002310.17, GNAI1, MTND5P26, PREPL, LRRFIP2, SP6, MAT2B, DLX2, SRSF8, LDLRAD3, ZFAND6, PPP1R2, ANAPC16, NUP62CL,
SLC25A2, GLCCI1, CD1A, GJA1, MYB, TMX1, ZNF536, GHITM, RPRD1B, GCH1, TSPAN13, PABIR1, DVL2, GATM, TLE4, AADACL2, ZBTB6, MTATP6P26, ANKRD46, SIPA1L3, RPIA, AL355480.1, S1PR3, SORD2P, WIF1,
BPIFC, MTND1P23, KRT10-AS1, BRD2, H3-3A, TRA2B, RAB6D, RP11-641D5.1, CITED2, CTD-2545M3.6, CHRNB1, MPLKIP, AL928654.7, RIN1, SH3BP2, TM2D3, NMNAT3, WDSUB1, CTC-260E6.9, MTHFD2L, C4orf36, SPCS1, AC005251.3, GRHL2, SUMO1,
BCL11B, PAQR7, BCL7A, SRGAP2C, PIGL, FAM153B, SLC71A3P, EXOSC6, RIOX2, CLPX, PSMG4, MYRFL, SLC28A3, AC090498.1, CLIP4, HOXA5, UBP1, KRT77, ZC2HC1A, CDC50B, MOCS3, B3GNT2, ADRB2, HAL, EPPK1
